Phenotype: ostium primum atrial septal defect
Species: Mus musculus
Database: Mouse Genome Informatics, Mammalian Phenotype annotations of single-gene genotypes
Description: interatrial communication (atrial septal defect) through the most anterior and inferior aspect of the atrial septum
Identifier: MP:0010404
Synonyms: ostium primum ASD; primum ASD; primum atrial septal defect
Parent terms: is a atrial septal defect

Genes whose perturbation gives this phenotype (19):
- Tgfb2 (transforming growth factor, beta 2): Tgfb2<tm1Doe>/Tgfb2<tm1Doe> PMID:11390347
- Ryr1 (ryanodine receptor 1, skeletal muscle): Ryr1<tm1.1Dhm>/Ryr1<tm1.1Dhm> PMID:18003898
- Tbx5 (T-box 5): Tbx5<tm1.1Jse>/Tbx5<+> PMID:11572777
- Flna (filamin, alpha): Flna<Dilp2>/Y PMID:16825286
- Ptcra (pre T cell antigen receptor alpha): pta/pta PMID:15548583
- Zfpm2 (zinc finger protein, multitype 2): Zfpm2<lil>/Zfpm2<lil> PMID:16103912
- Sh3pxd2a (SH3 and PX domains 2A): Sh3pxd2a<tm1b(EUCOMM)Wtsi>/Sh3pxd2a<tm1b(EUCOMM)Wtsi>
- Bmp4 (bone morphogenetic protein 4): Bmp4<tm1Blh>/Bmp4<tm3.1Blh> PMID:12975322
- Pdzk1 (PDZ domain containing 1): Pdzk1<tm2b(EUCOMM)Wtsi>/Pdzk1<tm2b(EUCOMM)Wtsi>
- Tll1 (tolloid-like): Tll1<tm1Dgr>/Tll1<tm1Dgr> PMID:10331975
- Cited2 (Cbp/p300-interacting transactivator, with Glu/Asp-rich carboxy-terminal domain, 2): Cited2<tm1Bha>/Cited2<tm1Bha> PMID:15475956; Cited2<tm1Bha>/Cited2<tm1Bha> PMID:15615595
- Epha3 (Eph receptor A3): Epha3<tm1Abn>/Epha3<tm1Abn> PMID:17046737
- Fbln1 (fibulin 1): Fbln1<Gt(XST011)Byg>/Fbln1<Gt(XST011)Byg> PMID:18538758
- Nr1d2 (nuclear receptor subfamily 1, group D, member 2): Nr1d2<tm1Dgen>/Nr1d2<tm1Dgen> PMID:27058611
- avc2: avc2/avc2 PMID:20511334
- Chtop (chromatin target of PRMT1): Chtop<tm1a(EUCOMM)Wtsi>/Chtop<tm1a(EUCOMM)Wtsi>
- Ccn1 (cellular communication network factor 1): Ccn1<tm1Lfl>/Ccn1<+> PMID:17023674
- Dnah11 (dynein, axonemal, heavy chain 11): Dnah11<avc4>/Dnah11<avc4> PMID:20511334
- Gja5 (gap junction protein, alpha 5): Gja5<tm1Paul>/Gja5<tm1Paul> PMID:12842919
